# regulatory t-lymphocyte

Organism: Homo sapiens
Source: Harmonizome dataset TISSUES Text-mining Tissue Protein Expression Evidence Scores
Set type: tissue
Association: protein-tissue associations from automated text-mining of biomedical literature
Measurement: association by text-mining

Regulatory T cells are a specialized subpopulation of T cells that act to suppress activation of the immune system and thereby maintain immune system homeostasis and tolerance to self-antigens. (BRENDA Tissue and Enzyme Source Ontology, BTO_0004520)

Genes (410):
FOXP3, CD4, CTLA4, TNFRSF18, IL7R, TGFB1, IL10, IL2, IDO1, TBX21, ITGAE, IL17A, CD86, FOXP2, LAG3, CD80, STK16, GATA3, GZMB, CD69, LRRC32, TNFSF18, CD40LG, CCL22, THY1,
CCR7, IL2RA, MOG, CCR6, STAT3, CD40, CD276, PRF1, CXCR3, CD79A, CCL17, ITGAM, CD27, RORC, IZUMO1R, CD1D, CD19, AIRE, MBP, TNF, IL4, HLA-C, PDCD1, TNFRSF1A, TLR2,
HLA-B, CCR5, B3GAT1, TLR9, OAT, TLR4, FASLG, RAG1, RAG2, LGALS9, CSF2, MTOR, CD38, IL22, NCAM1, TSLP, CXCL10, NELFCD, TRAC, NRP1, CD5, HLA-E, LILRB4, AHR, CD274,
PRSS3, IL21, TNFSF4, STAT1, KLRB1, HLA-G, IL6, CD44, RBP3, STAT6, IKZF4, CCL20, HLA-A, FGL2, HLA-DRB1, SMAD3, TG, CABIN1, TNFRSF1B, NT5C, BTLA, TSPO, CD68, CD163, INS,
PTPN22, CCL21, CXCR5, NPB, CD83, TNFSF9, CXCL9, CD200, GZMA, FBXO8, LGALS1, HSPD1, PMEL, POLR1D, ARG1, CCL2, SOCS1, KLRK1, IGH, SOCS3, MYD88, CCL4, TLR7, CCR8, IFNG,
IL23A, IFNA1, KLRG1, EBI3, CD70, ALB, STAT4, LYZ, IL1B, AKT1, ERBB2, TRIAP1, CD52, ICAM1, REL, CD209, SELL, CD8A, BCL2L11, TNFRSF9, TNFRSF25, CD101, APOE, GAD2, TLR1,
LY75, CD46, IKZF2, HMGB1, CD8B, STAT5B, CD200R1, CXCL11, TLR5, VIP, BCL6, CCR2, DCT, RELB, HDAC9, IL5, TLR3, CCL5, MIF, NFATC2, HMOX1, PTPRC, S1PR1, SMAD2, CLEC4C,
CCL19, LAMP3, CCL18, TNFSF13B, CCL25, IL13, PDCD1LG2, H2AC20, JAK3, H2AC18, H2AC19, IRF4, F8, LCK, CDR2, TNFSF15, IFNB1, PI16, SH2D1A, FLT3, LAMP1, SLC5A8, NOD2, GNLY, TGFBR2,
LILRB2, CCL1, CD200R1L, TIA1, GPR83, IL15, TCHH, TSHR, NFAT5, IL7, CRLF2, SMAD7, TIGIT, ICOS, IFNL1, ICOSLG, CD28, CXCL12, FCRL3, VDR, NOTCH1, JAG1, TFRC, PPBP, TFG,
FER, OSTC, CD1C, RUNX1, TGFB2, IL27RA, PRKN, TIMD4, GIMAP5, CDR1, LURAP1, CRP, TLR8, TNFSF10, HBA2, BTN2A2, PTGS2, CLTA, HBEGF, ENTPD1, HBA1, P2RX7, VIT, KLRD1, XCL1,
ALYREF, STAT5A, FOXO1, VEGFA, CD7, PPARG, PTEN, IL6R, CD34, CD247, ALDH1A2, KLRC1, LMNA, LDLR, MMP9, CXCL13, IL10RB, BATF3, WAS, CARMIL2, BCL2L1, GNPTAB, AFF2, WAPL, CREM,
ANXA5, NOS2, PLP1, EIF2AK4, TSC22D3, KLF10, C5AR1, CCL3, NCF1, DCUN1D2, HSPA4, IRAK3, SAG, LEP, BACH2, HSP90B1, F9, TMPO, DNMT3B, CD33, IL27, TCF3, MIR146A, FOXO3, MBTPS1,
IL33R, NPS, SOCS2, CXCL1, PTPN3, C3, LILRB1, TPX2, EGR2, CD58, DPP4, TNFRSF4, LGALS3, DNMT1, PGLYRP4, SLC60A1, SATB1, MADCAM1, RHBDD3, EPSTI1, IL2RB, TLR6, ITGAL, ITK, EOMES,
TRAF6, ITCH, DICER1, CD24, NT5E, STUB1, LDHB, ART1, NFATC1, CASP3, SLK, CYCS, JAK2, PIK3CD, CD207, GATM, MC5R, MRAP, MIR10A, HBZ, TNFRSF14, MSLN, C3AR1, NCF1C, MIR17,
CISH, IL1R1, TP53, MGA, TYR, CCL13, CMTM7, CLC, IRF1, IL12RB2, MRC1, FOXP1, CXCR6, LAT, BIRC5, DDX60, B2M, PRTN3, FCGR2B, FOXN1, ITGA2, SEPSECS, CD48, VCAM1, ITGA4,
CCR9, STIM1, BAX, SLC25A30, RIGI, MLANA, TMEM102, CXCL2, CEACAM5, TBX22, MUC1, RGS1, CCR3, TNFSF8, SRC, USP21, HSD17B10, BSG, ADA, JAK1, CALR, FUT4, RNF128, WT1, SGPL1,
TNFRSF13C, IFNAR1, PIGT, XCR1, PGLYRP2, CCR1, ASZ1, IFIT3, CCL23, IL2RG
